# MutS complex

Organism: Homo sapiens
Source: Enrichr library Jensen COMPARTMENTS
Set type: proteins located in a subcellular compartment
Resource: http://compartments.jensenlab.org/

Genes (92):
- SPO11 (SPO11 initiator of meiotic double strand breaks)
- MGMT (O-6-methylguanine-DNA methyltransferase)
- PIGB (phosphatidylinositol glycan anchor biosynthesis class B)
- SHD (Src homology 2 domain containing transforming protein D)
- KRAS (KRas proto-oncogene, GTPase)
- MMUT (methylmalonyl-CoA mutase)
- GALE (UDP-galactose-4-epimerase)
- OGG1 (8-oxoguanine DNA glycosylase)
- HHEX (hematopoietically expressed homeobox)
- PAIP1 (poly(A) binding protein interacting protein 1)
- MSH5 (mutS homolog 5)
- F10 (coagulation factor X)
- PMS2 (PMS1 homolog 2, mismatch repair system component)
- ATXN2 (ataxin 2)
- ERCC3 (ERCC excision repair 3, TFIIH core complex helicase subunit)
- HEXB (hexosaminidase subunit beta)
- MUTYH (mutY DNA glycosylase)
- PPP1R17 (protein phosphatase 1 regulatory subunit 17)
- MSH2 (mutS homolog 2)
- NDUFA2 (NADH:ubiquinone oxidoreductase subunit A2)
- WDTC1 (WD and tetratricopeptide repeats 1)
- EXO1 (exonuclease 1)
- USP10 (ubiquitin specific peptidase 10)
- PDZK1IP1 (PDZK1 interacting protein 1)
- PMS1 (PMS1 homolog 1, mismatch repair system component)
- TAF9 (TATA-box binding protein associated factor 9)
- KLK15 (kallikrein related peptidase 15)
- HEXA (hexosaminidase subunit alpha)
- SMOX (spermine oxidase)
- GPS2 (G protein pathway suppressor 2)
- ATXN7 (ataxin 7)
- CPS1 (carbamoyl-phosphate synthase 1)
- SIL1 (SIL1 nucleotide exchange factor)
- CLPB (ClpB family mitochondrial disaggregase)
- EIF3F (eukaryotic translation initiation factor 3 subunit F)
- PHEX (phosphate regulating endopeptidase X-linked)
- NPRL2 (NPR2 like, GATOR1 complex subunit)
- ALKBH1 (alkB homolog 1, histone H2A dioxygenase)
- GRHL2 (grainyhead like transcription factor 2)
- POLB (DNA polymerase beta)
- EIF2S3 (eukaryotic translation initiation factor 2 subunit gamma)
- MSH6 (mutS homolog 6)
- SRL (sarcalumenin)
- CNTN2 (contactin 2)
- BRCA1 (BRCA1 DNA repair associated)
- FBXO11 (F-box protein 11)
- FAM53B (family with sequence similarity 53 member B)
- RNASET2 (ribonuclease T2)
- SAR1B (secretion associated Ras related GTPase 1B)
- AOX1 (aldehyde oxidase 1)
- POLA1 (DNA polymerase alpha 1, catalytic subunit)
- TRA-TGC7
- MSH4 (mutS homolog 4)
- POMP (proteasome maturation protein)
- VBP1 (VHL binding protein 1)
- TP53 (tumor protein p53)
- MLH1 (mutL homolog 1)
- WWOX (WW domain containing oxidoreductase)
- RAD51 (RAD51 recombinase)
- CD248 (CD248 molecule)
- RPL19 (ribosomal protein L19)
- QARS
- MCF2L2 (MCF.2 cell line derived transforming sequence-like 2)
- SPI1 (Spi-1 proto-oncogene)
- VARS2 (valyl-tRNA synthetase 2, mitochondrial)
- MLH3 (mutL homolog 3)
- INTS7 (integrator complex subunit 7)
- LYPD4 (LY6/PLAUR domain containing 4)
- HRAS (HRas proto-oncogene, GTPase)
- FAAP24 (FA core complex associated protein 24)
- INTS5 (integrator complex subunit 5)
- PAIP2 (poly(A) binding protein interacting protein 2)
- SPSB3 (splA/ryanodine receptor domain and SOCS box containing 3)
- MNT (MAX network transcriptional repressor)
- VRK2 (VRK serine/threonine kinase 2)
- SUMF2 (sulfatase modifying factor 2)
- MBD4 (methyl-CpG binding domain 4, DNA glycosylase)
- ERCC1 (ERCC excision repair 1, endonuclease non-catalytic subunit)
- BRCA2 (BRCA2 DNA repair associated)
- REG4 (regenerating family member 4)
- C8A (complement C8 alpha chain)
- LONP1 (lon peptidase 1, mitochondrial)
- MAP2K6 (mitogen-activated protein kinase kinase 6)
- DCLRE1A (DNA cross-link repair 1A)
- PTCRA (pre T cell antigen receptor alpha)
- AICDA (activation induced cytidine deaminase)
- MSH3 (mutS homolog 3)
- POLI (DNA polymerase iota)
- MAP2K3 (mitogen-activated protein kinase kinase 3)
- TGFBR2 (transforming growth factor beta receptor 2)
- HPRT1 (hypoxanthine phosphoribosyltransferase 1)
- N4BP2 (NEDD4 binding protein 2)
